Organism: Mus musculus
Source: Enrichr library Allen Brain Atlas
Set type: genes expressed above or below the brain average in a brain structure
Resource: http://www.brain-map.org/

Up-regulated or higher (301):
Sh2d7, Slc6a1, Nanog, Fa2h, Crebzf, Tsc1, Rasgrp3, Pgghg, Atp2c1, A1bg, Lonp2, Tubgcp3, C14ORF93, Tm4sf20, Nsun6, Cyp11a1, Cpa5, Fut4, Plau, Cacybp, Ppp2r2b, Sdc2, Ermp1, Dph2, Aldh4a1,
Twist2, Slc10a4, Akap8, S100a16, Marveld3, Raf1, Fam124b, Abcc2, Gimap4, Ankrd24, Reg3a, Ptger1, Ush2a, Gmps, Ccndbp1, Ddc, Sptlc3, Nkain3, Krt84, Colgalt1, Cd83, Agpat3, Fam78b, Slc7a13, Dcst1,
Clnk, Ambn, Hcrtr1, Adss1, Rcan3, Prr18, Hoxc9, Aldoc, Rassf1, Pcsk4, Esyt1, Chrna4, Mvd, Nsun4, Nr1h4, Plch1, Corin, Hapln2, Acaa2, Pdilt, Tph2, Gabra6, Wbp1, Apoc2, Srpx,
Rnf152, Pax7, Slc6a11, Aldh1a1, P2ry6, Spa17, Tbx21, Pcdhac1, Tff3, Fan1, Golga4, Slc17a8, Chaf1b, Snrpd2, Fgd5, Adam29, Zbtb2, Lpar1, Ppp1r3d, Gpr37, Sh3tc1, Ubl3, Omp, Fbp2, Kcnj16,
Atp5pf, Mkks, Gpr141, Fbn1, Nhlh2, Sack1h, Kif13b, Zfp202, Uts2, Optn, Usp54, Zscan10, Or4q3, TAS2R7, Pepd, Smtnl2, NAT6, Slc36a1, Cryba2, Rab30, Amtn, Syt9, Gpr142, Slc25a13, Ywhaq,
Htr1a, Stat6, Galm, Gjc3, Rgs5, Arhgap6, Mab21l1, Pdgfrl, Coq7, Sox10, Gp1bb, Aurka, Gucy2f, Dennd5a, Nme5, Slc22a3, Or8i2, Or1l8, Edem1, OR13C8, Cdh8, Tshz2, Nudt22, Rassf4, Krt16,
Sox5, Pgm3, Cds2, Ccdc78, Amigo3, Snx6, Srfbp1, Ap3b1, Fam184a, Opn4, Hdac6, Ovgp1, Msto1, Rs1, Dennd3, Ciao2a, Clec5a, Serpina11, Plin3, Gfral, Slc6a3, Prr5l, Chchd5, Cntn4, Crat,
Gch1, Dnajc1, Gphn, OR2T8, Apba1, Sack1d, Tespa1, Mgat4c, Insig1, Plod2, Nol7, Mccc1, Gls, Hlx, Rab11a, Mtmr1, Rbpms2, Yars1, Ap3s2, Plin1, Traf5, Npas1, Slc40a1, Chrm5, Agr3,
Neurl2, Slc6a4, Trappc5, Ap2m1, Cstb, Rassf8, Tpo, Tnfsf13, Gjb1, Smad5, Dynlt2b, Omd, Snx33, Ifit1, Rgn, Dcc, Ca13, Ndufa2, En1, F2rl2, Gp2, Maob, Dnlz, Vav1, Cyth2,
Orai1, Ropn1l, Mgat3, Vipr2, Gata5, Eef1d, Nudt21, Rnf222, Adipor2, Cygb, Ankrd6, Chat, Cd69, Wwp2, Sec24a, M6pr, Crb1, Clcn5, Vsx2, Copa, Tnip3, Bard1, Bloc1s3, Hopx, Odf4,
Wtip, Nmral1, Pjvk, Il27ra, Bckdhb, Pnoc, Hps1, Tfpi, Glrb, Gpc3, Zfhx4, Anln, Vapb, Ampd3, Ptpn7, Cish, Otp, Fgf15, Pde1c, Klhdc8a, Psme1, Scarb1, Angptl1, Chrdl1, Ca3,
Chrna5, Plekhh1, Dbx1, Lctl, Nup210, Fgfr4, S100b, Cnr2, Col11a1, Ntrk1, Mobp, Tmlhe, Pou2af3, Tmco1, Slc18a2, Dnajc25, Fam47c, Arrdc3, Pafah1b3, Elovl1, Fam8a1, Itgb1bp1, Cdhr2, Mrap2, Ccdc120,
Itgb5

Down-regulated or lower (300):
Adad2, Adam21, Adamts13, Adamts14, Add3, Adipor1, Ahdc1, Alpk1, Amotl2, Ap4s1, Apoa1, Apof, Apoh, Arb2a, Por, Atp4b, Awat1, Axin2, C10ORF107, C11ORF49, C11ORF68, C16ORF46, C16ORF72, C1ORF112, C1ORF123,
C1ORF210, C1ORF53, C2cd4a, C2ORF49, C8a, C9ORF78, Ca7, Cabp5, Cacna1s, Calhm6, Ccdc122, Ccdc154, Ccdc182, Ccdc33, Ccdc73, Ccdc87, Ccdc9, Ccr5, Cdh17, Cdhr5, Cfap100, Chmp6, Chrng, Chst3, Chtf8,
Cib4, Cldn6, Clip1, Clrn1, Cox7a1, Cplx3, Crb2, Crtc1, Cse1l, Ctsw, Cwc27, Cyp7b1, Cysltr2, Dbx2, Ddx46, Dpep1, Drc5, Dytn, Eaf2, Eapp, Ebna1bp2, Egln3, Elovl4, Enam, Hlf,
Erlin2, Erp27, Etv1, Evc2, Eya1, F2rl3, Faim, Fam20a, Fam98a, Fbxl20, Fbxo6, Fcrl1, Fndc3b, Gmeb2, Gnrh1, Gpr63, Grk1, Gstcd, Gsto2, Heyl, Hhipl1, Hnrnpa2b1, Hpd, Hpgds, Hrh3,
Hs3st3a1, Hycc1, Icam5, Ifrd1, Igfn1, Il17rd, Il18rap, Il23a, Il5ra, Il7, Insm1, Iqck, Itprid1, Kcnh6, Kcnk5, Kctd13, Klk12, Krcc1, Krtdap, Lgals3, Lhx2, Lipk, Lmo2, LOC646862, LOC728763,
Lpar4, Lrrc2, Lrriq4, Lta, Ltbp2, Ltbr, Lyg2, Mak16, Manbal, Mccc2, Mecom, Med25, Mesp1, Met, Mfap3, Mgst1, Mical2, Mif4gd, Mmd, Mmp10, Mob1b, Mob3c, Morn5, Mrps18c, Ms4a2,
Ms4a7, Msh2, Mtmr2, Myof, Naglu, Nalcn, Nat10, Nat14, Npffr2, Npl, Nr4a3, Nsmce4a, Obscn, Or10p1, Or52j3, Or5ar1, Or6f1, OR7C2, Pcdh8, Pcdha12, Pck2, Pdss2, Pdyn, Pdzd8, Pebp4,
Pfkfb1, Pfn4, Phf2, Pik3r6, Piwil2, Pla2g4d, Pla2r1, Plec, Pnp, Polr1f, Pon2, Ppdpf, Ppil4, Ppp1r3g, Prap1, Prdx6, Prelid2, Prpsap1, Prrg2, Ptger3, Pth2r, Qrfp, Rab3d, Rab40b, Raly,
Rasa3, Rasal3, Rbm12, Rbm22, Rbp3, Rccd1, Rev1, Rfx2, Rgmb, Rgs9bp, Ribc1, Rilp, Rph3al, Rrp9, Rybp, S100a13, Saxo2, Sbno2, Scamp2, Cd36, Scmh1, Scube2, Sec16b, Serinc4, Serpina7,
Sertad1, Sftpa1, Sh2d4b, Shbg, Ska1, Slamf6, Slc12a9, Slc17a3, Slc17a5, Slc30a10, Slc33a2, Slc41a1, Slc50a1, Slc66a1, Slc66a2, Slc9a3, Slco2b1, Smc6, Sorcs2, Sost, Spag8, Spin4, Spink5, Spp2, Stk26,
Stox1, Sun5, Susd5, Syngr4, Tagln2, TAS2R10, Tbx19, Tdrd6, Tes, Tgm4, Thap12, Thbs1, Thbs2, Tmem167b, Tmem212, Tmem215, Tmem37, Tnfaip8l2, Tnfrsf1a, Tomm40, TP63, Tram1, Tssk2, Ttc13, Ttc16,
Ttc24, Ttc28, Ttl, Uggt2, Unc5c, Usp15, Vegfc, Vmo1, Wfdc9, Xpa, Xrn1, Zap70, Zbtb37, Zc3h3, Zcchc24, Zdhhc18, Zfand1, Zfp287, Zfp507, Zfp638, Zfp775, Zgpat, ZNF646, ZNF705A, Zpld1

Set: posterior tegmental nucleus
